Organism: Gallus gallus
Source: miEAA, miRBase Seed family mature

microRNAs (1):
gga-miR-425-3p

microRNA set: AUCGGGG
